Organism: Bos taurus
Source: Gene Ontology annotations
Aspect: biological process
Evidence codes: IEA electronic annotation

Genes annotated directly (1):
- FTO (FTO alpha-ketoglutarate dependent dioxygenase): involved in, IEA

GO term: RNA repair
Any process that results in the repair of damaged RNA.
Identifier: GO:0042245
Parent terms: is a RNA metabolic process
